Organism: Homo sapiens
Source: Enrichr library Rare Diseases AutoRIF ARCHS4 Predictions
Set type: genes associated with a disease
Resource: https://amp.pharm.mssm.edu/geneshot/

Genes (200):
SYP, SCN1B, CNP, SPRYD3, GPRC5B, CPLX2, CARNS1, SEPTIN5, PIP5K1C, PPP6R2, COBL, UNC13A, ADD1, PNMA8B, PPP3R1, HTT, HIP1R, PLXNB3, LGI3, ARFGEF3, ADGRB2, SLC22A17, SLC17A7, CDC42BPB, CEND1,
RASGRF1, RALGDS, WBP2, PLEKHM2, DNAJC6, SYN2, SNPH, RP5-1187M17.10, SBF1, CHRM1, HPCAL4, MAP6D1, TPPP, CPLX1, RIMS3, CIC, WDTC1, TMEM151B, MAPKBP1, LYNX1, MAG, ZSWIM8, RETREG2, MGRN1, VWA5B2,
SPTBN4, SNCB, IQSEC1, DNM1, MINK1, BSN, PAQR6, KIF5A, KLC2, PRKAR1B, KCNC1, GAS7, SLC8A2, GDI1, CASKIN1, RAPGEF4, MCF2L, BCL2L2, TMEM151A, ARHGAP35, PLEKHB1, DNAJC5, NPTXR, KCNH3, KCNT1,
SIK3, MAP1A, LMTK3, FAM168A, SLC25A23, AGPAT3, NACC2, SGSM2, SLC6A17, MEGF8, NDRG4, CA11, MAPK8IP3, CBX7, SEPTIN4, TNPO2, CNTN1, CTIF, SV2B, PKD1, MYO18A, GRIN1, AK5, RUNDC3A, TRAPPC9,
PPP2R2C, SH3GLB2, APLP1, PPIP5K1, PRKCE, PI4KA, PDZD4, DLG4, SORT1, TTR, PEX5L, CAMK2A, NEURL1, PACSIN1, RAP1GAP, SRCIN1, FBXO41, FAIM2, RAPGEF5, HIPK2, CLIP3, NCDN, SCAMP5, SREBF2, CLSTN3,
MAPRE3, SYT7, TAOK2, SPTAN1, MAPK8IP2, TMEM235, DGKZ, MAPK8IP1, MROH1, KCNC3, UBR4, ARHGEF4, CD99L2, CPE, GABBR1, KIAA0513, STX1B, SNAP25, BRSK1, MICAL3, MADD, SLC12A5, MAP3K10, NCS1, ABCA2,
HECTD4, NGEF, CAMTA2, PLEKHH1, STXBP1, ITPK1, TOM1L2, DNAJB2, AGAP3, PHYHIP, ATP6V0A1, HCN2, NFASC, MBP, TUBB4A, ACAP3, VPS13D, ASPNAT, CAMKK2, PPP2R5B, PACS2, TNK2, NDRG2, SYN1, TOLLIP,
PSD, MTURN, B3GAT1, ATP2B2, IGSF8, HERC2, PPFIA3, CLIP2, FAM163B, TEF, FBXL16, ABR, SULT4A1, ATP1A3, IDS, RHOBTB2, ZC3H7B, ZER1, KCNJ9, MYRF, GNAO1, THRA, SPTBN2, LMTK1, MTSS2

Gene set: Spastic paraplegia epilepsy mental retardation
